Organism: Mus musculus
Source: miEAA, miRWalk GO mature

microRNAs (2):
- mmu-miR-17-5p
- mmu-miR-425-5p

microRNA set: GO0030323 respiratory tube development
